Organism: Homo sapiens
Source: Harmonizome dataset GO Biological Process Annotations
Set type: biological process
Association: gene-biological process associations from curated gene annotations
Measurement: association by literature curation

Genes (16):
BCOR CUL4B DDB1 DDB2 KDM2B PCGF1 RING1 RNF168 RNF2 RNF8 RYBP SKP1 TRIM37 UBE2A UBE2B UBR2

Gene set: histone h2a ubiquitination
The modification of histone H2A by addition of one or more ubiquitin groups. (Gene Ontology, GO_0033522)
Link: http://amigo.geneontology.org/amigo/term/GO:0033522
